Organism: Mus musculus
Source: CellMarker 2.0
Tissue: Fetal ovary
Condition: normal

Marker genes (4):
- Ca2 (carbonic anhydrase 2): experiment (PMID 32759216)
- Cldn5 (claudin 5): experiment (PMID 32759216)
- Cx3cr1 (C-X3-C motif chemokine receptor 1): experiment (PMID 32759216)
- Lcn2 (lipocalin 2): experiment (PMID 32759216)

Cell type: Blood-related cell, Fetal ovary
Papers: Two distinct pathways of pregranulosa cell differentiation support follicle formation in the mouse ovary. Proceedings of the National Academy of Sciences of the United States of America 2020 (PMID 32759216)
